Organism: Xenopus tropicalis
Source: Alliance of Genome Resources disease annotations
Evidence codes: IEA electronic annotation

Associated genes (1):
- acadm: implicated via orthology, IEA based on ACADM (Hsa), Acadm (Mmu), Mcad (Dme)

Disease: medium chain acyl-CoA dehydrogenase deficiency
A lipid metabolism disorder that is characterized by a deficiency of the enzyme medium chain acyl-CoA dehydrogenase that results in the inability to convert medium chain fatty acids to energy, particularly during fasting.
Identifier: DOID:0080153
Synonyms: ACADMD; ACADM deficiency; Carnitine Deficiency Secondary To Medium-Chain Acyl-Coa Dehydrogenase Deficiency; deficiency of medium-chain acyl-coa dehydrogenase; MCAD; MCAD deficiency
Parent terms: is a lipid metabolism disorder
